COL18A1-AS2
Homo sapiens, Enrichr library lncHUB lncRNA Co-Expression

Set type: genes whose expression correlates most with the named gene across public RNA-seq samples
Resource: https://amp.pharm.mssm.edu/lnchub/

Genes (100):
TAS2R3, ADAM20, ZNF81, WDPCP, TAS2R20, ZNF451, RBM15, MBD5, SLC60A2, OCLM, C11orf65, ZNF460, ATAD2B, ANKRD36, ZBTB20, DIP2C-AS1, USP17L7, MTX3, TNRC6B, USP45, ZNF805, GCNT7, ZNF717, TAS2R50, CCDC7,
ELOA2, HMBOX1, KIAA0825, H2BC14, POU5F2, CPLANE1, TAS2R31, BRWD1, KCNRG, OR2T11, KMT2C, SPATA31G1, IL5, OR51B6, PRSS37, GPR52, ZNF611, MYO9A, INO80D, CCDC144A, MAK, ZNF483, SPDYE5, ALMS1, OR51I2,
ELOA3DP, AGO3, OR1L4, WDR74, NOTCH2NLA, PBOV1, PIAS2, ELOA3P, GDAP2, TAS2R19, FSIP2, N4BP2L2, ANKAR, RC3H1, ZNF124, UBN2, ATXN1, ANKRD61, BLTP1, RGPD6, ZNF407, ZBTB37, OR1L6, TAS2R43, CDR1,
RGPD5, ZBED6, ELOA3BP, SHPRH, ACTR3C, VPS13A, PRSS48, SPMIP2, ANKRD36B, TAS2R46, OR2T35, NFAT5, ATM, DGKH, TAS2R30, TAS2R4, GJA9, TYW5, BIRC6, TAS2R13, PHC3, ZNF91, ZNF782, VPS13B, RGPD8
